Organism: Homo sapiens
Source: Enrichr library Rare Diseases GeneRIF Gene Lists
Set type: genes associated with a disease
Resource: https://www.ncbi.nlm.nih.gov/gene/about-generif

Genes (18):
CDH1, CDKN1A, CYP1B1, GSTM1, GSTT1, MTHFR, MYOC, NOS3, NRG2, OPA1, OPTN, PITX2, PTK2, SPARC, TBK1, TNF, TP53, WDR36

Gene list: Primary open angle glaucoma juvenile onset 1
